response to laminar fluid shear stress
Canis lupus familiaris, Gene Ontology annotations

Any process that results in a change in state or activity of a cell or an organism (in terms of movement, secretion, enzyme production, gene expression, etc.) as a result of a laminar fluid shear stress stimulus. Laminar fluid flow is the force acting on an object in a system where the fluid is moving across a solid surface in parallel layers. As an example, laminar shear stress can be seen where blood flows against the luminal side of blood vessel walls.

Identifier: GO:0034616
Parent terms: is a response to fluid shear stress
Child terms with annotated genes: cellular response to laminar fluid shear stress (4)
Aspect: biological process
Evidence codes: IEA electronic annotation

Genes annotated directly (3):
- ABCA1 (ATP binding cassette subfamily A member 1): involved in, IEA
- SMAD6 (SMAD family member 6): involved in, IEA
- SMAD7 (SMAD family member 7): involved in, IEA

Further genes annotated to more specific terms (4):
ASS1, KLF2, MAPK7, NFE2L2
